ZNF280A (zinc finger protein 280A)
Homo sapiens, ChEA3 tissue library, heart

Content: genes co-expressed with the factor in samples of this tissue

Co-expressed genes (300):
RP11-235G24.2, RP6-149D17.1, AC023283.1, GLYATL1P4, OR51Q1, RFX6, RP11-142C4.5, CTAGE14P, GLYATL1P2, EPHA6, RP11-91J3.1, GLYATL2, AC104389.32, AL121578.5, FKBP1AP2, MTAPP2, CAB39P1, RP11-142C4.4, PNKDP1, DSCAM, RP11-1275J23.3, BRCC3P1, RPL17P22, CNKSR2, RP11-686N4.1,
SOFU1, NR6A1, CTC-260E6.7, FLRT3, ATOH1, HNF1B, RP11-1396O13.2, RPS20P21, PIGCP1, LAGE3P1, SOST, RP11-268I9.1, STXBP5L, RP11-162A23.5, COX5BP6, LL0XNC01-116E7.1, ZNF280C, TPM3P6, GRIA3, RTL4, HIGD1AP6, RAB3B, RP11-65E22.2, RP11-1396O13.1, TRPM6,
PLPPR1, ZNF280B, VN1R82P, MINAR1, RP11-576C12.1, RP11-551G24.2, FOXA1, HMGB1P7, RPL12P29, ANKRD45, SEMA3E, ERVV-2, AL022397.1, TOX3, OR7E117P, BNIP3P22, AMOT, ACSBG2, PTPN13, RP11-624D20.1, RP11-556G22.1, THAP5P1, NPM1P43, RPL21P121, CLVS2,
SMARCC1, VN2R10P, CASK, CRIPTOP7, ANKRD20A18P, RP11-365D9.1, WDHD1, EXPH5, POLHP1, SLC25A39P1, OR7E145P, RP11-420K14.3, GLYATL1B, RP1-106C24.1, OR51B4, AC012501.3, LINGO2, ANKDD1B, PPM1H, CCKBR, SLC2A3P1, NUCLEOLIN, NCAPD2P1, CTD-2339M3.1, UNC5D,
SYTL5, DGKK, PRDM1, CAPN13, CLDN2, RARRES2P3, SYT10, NKX2-2, CTC-571O20.1, RP11-325L12.5, AC079781.7, AADAT, TCP11X2, RP11-333E13.2, MYLKP1, ACVR2B, ACRV1, ATP5MFP6, FGD6, RP13-383K5.4, ADAMTS12, RPL7P16, CPSF3, SLC10A4, RAB25,
RP11-831F12.3, NASP, PRRC2C, WNK3, H2BW2, BTF3L4P1, OR51M1, ST8SIA3, RPL5, APOM, RP11-712B9.6, RSL24D1P3, NPM1P9, DDX53, CBX1, BRWD3, RP11-411B10.4, RPL12P15, TRIM71, OVOL2, HACD3, RP11-370B6.1, SALL1, PSKH2, RP11-214K3.5,
TPM3P9, RP11-589M4.4, TRPC5, CTC-287O8.1, RP11-332O19.2, FAM184A, PABPC1, RP11-713H12.1, RP11-520B13.8, FOXI2, KCNK10, OR13H1, H2BC16P, ESRP1, DDI2, RGPD1, RP11-382D8.3, TAS2R6P, RPL35P3, STEAP1B, RP11-330M2.3, GOLM1, CTA-276O3.4, H3P6, KIAA1958,
ZDHHC9, KIF15, CTAGE4, PROKR1, GLYATL1P1, ZNF391, ATP6V0E1P3, SYT14, CLEC2A, SLC17A8, RP11-530N7.2, RPL32P26, PDCL3P3, RP11-453E17.4, UTP3, ETV7, RP5-967N21.7, TXNP5, KLRF2, HNF4A, LL0XNC01-240C2.1, SCAF4, RP11-768G7.1, MRPL53P1, CNTNAP5,
RP1-34B20.19, NPSR1, DIAPH3, NEO1, UGT3A2, RP5-1174J21.2, AC009948.7, NHS, APELA, NLN, SEPTIN3, BNIP3P17, F2RL2, CH17-39B16.2, CSTF3, NRBF2P5, ERVV-1, RP11-726G23.12, ANKRD61, RP11-71H17.1, LSM12P1, RPL12P11, AC111200.7, RP11-480I12.2, RIMKLBP1,
NIFKP3, MKI67, TET1, RP11-49K24.5, RPS27P22, ENPP7P10, MIX23P3, OR5BH1P, STIL, ZNF93, MYO6, FZD5, NKX2-3, CBX5, AL161905.1, CCDC77, RP11-305E17.4, RP11-43D4.2, CTD-2583A14.11, NDUFAF4P1, ART2P, RP11-325P15.2, RP11-113A11.3, EML5, PSTPIP2,
ENO1P2, TUBB8P1, GPX6, VCAN, POLA1, ZNF730, KIT, CHST9, RP3-399J4.4, SKA1, RP11-173M1.5, ITGB1P1, PRKD1, SLC35B4, HAS3, RP11-175P13.3, TMEM60, RP11-420K14.6, SPDL1, CPN1, CTB-47B11.1, DNAJA1P6, OR13K1P, RP11-8H2.1, HAPLN1,
ARL4AP1, PTPN2P1, TRIM6, PPFIBP2, ENPP2, RAD51AP1, RP4-700A9.1, SALL4, HNRNPA1P29, INTS4P1, DEPDC1B, RPL7AP71, CCDC34, ENPP7P8, GRIN2B, COL19A1, RP1-27O5.3, MIP, RP11-330L19.2, PET117, WFDC2, RP11-411B10.8, KIF5C, RP4-800M22.2, BCORL1
